CERKL (Homo sapiens): relations recorded in curated interaction databases

CERKL interacts with ANKHD1 (IntAct/BioGRID) [PMID 28514442, 33961781]; EIF3B (BioGRID) [PMID 33961781]; EIF3G (IntAct/BioGRID) [PMID 28514442, 33961781]; EIF3I (IntAct/BioGRID) [PMID 28514442, 33961781]; ERBIN (IntAct/BioGRID) [PMID 28514442]; MICAL3 (IntAct/BioGRID) [PMID 28514442, 33961781]; PPM1A (IntAct/BioGRID) [PMID 28514442, 33961781]; PPM1B (IntAct/BioGRID) [PMID 28514442, 33961781]; PPM1G (IntAct/BioGRID) [PMID 28514442, 33961781]; SIRT1 (IntAct/BioGRID) [PMID 28514442, 33961781]; VHL (BioGRID) [PMID 26296657].